# Golgi calcium ion transport

Organism: Caenorhabditis elegans
Source: Gene Ontology annotations
Aspect: biological process
Evidence codes: IBA biological aspect of ancestor

The directed movement of calcium ions (Ca2+) into, out of or within the Golgi apparatus.

Genes annotated directly (1):
- Y54F10AL.1 (GDT1 family protein): involved in, IBA

Identifier: GO:0032472
Synonyms: Golgi calcium transport
Parent terms: is a calcium ion transport
